Organism: Mus musculus
Source: MSigDB 2026.2.Mm, GO biological process

Members (151):
1700006A11Rik, Abca1, Abl1, Abl2, Abr, Abra, Adgrg1, Adra1a, Adra1b, Adrb1, Agtr1a, Agtr1b, Akap13, Apoa1, Apoc3, Apoe, Arap3, Arhgap20, Arhgap27, Arhgap30, Arhgap32, Arhgap35, Arhgap42, Arhgap5, Arhgdia,
Arhgdib, Arhgdig, Arhgef10, Arhgef11, Arhgef12, Arhgef15, Arhgef16, Arhgef18, Arhgef2, Arhgef28, Arhgef3, Arhgef5, Arhgef7, Arrb1, Baiap2, Bcl6, Bcr, Cavin4, Ccdc125, Ccl19, Ccr7, Cdc42, Cdc42ep1, Cdc42ep2, Cdc42ep3,
Cdc42ep4, Cdc42ep5, Cdc42se1, Cdc42se2, Cdh13, Cdh2, Celsr1, Chordc1, Cnksr1, Col1a2, Col3a1, Csnk1a1, Ctnnal1, Cul3, Dlc1, Dock10, Dock11, Dock6, Dock7, Dock8, Dock9, Ednra, Eps8, Eps8l1, Eps8l2,
Eps8l3, Erbb2, F11r, F2r, F2rl1, Fermt2, Flcn, Flot1, Fxr1, Gm14137, Gna12, Gna13, Gpr4, Gpr55, Hacd3, Heg1, Itga3, Itgb1, Kank1, Kank2, Kctd10, Kctd13, Lpar1, Lpar2, Lrrk2,
Mcf2l, Met, Myo9b, Myoc, Net1, Nfix, Ngfr, Nradd, Nrp1, Ntn1, Ophn1, Pdgfrb, Pdpn, Pecam1, Phactr4, Pin1, Pin1rt1, Pkp4, Plxnb1, Prag1, Pth, Racgap1, Ralbp1, Rasip1, Rhoa,
Rhog, Rhoj, Ripor1, Ripor2, Rit2, Robo1, Rock1, Rock2, Rtkn, Rtn4r, Scai, Sema4d, Shtn1, Srgap1, Stard13, Stard8, Stmn1, Synj2bp, Synpo2, Synpo2l, Tagap, Tax1bp3, Tnfaip1, Tns3, Vangl2,
Was

Gene set: GOBP_RHO_PROTEIN_SIGNAL_TRANSDUCTION
Rho protein signal transduction
Exact source: GO:0007266
